oxygen binding
Candida dubliniensis CD36, Gene Ontology annotations

Binding to oxygen (O2).

Identifier: GO:0019825
Parent terms: is a small molecule binding
Aspect: molecular function
Evidence codes: IEA electronic annotation

Genes annotated directly: enables, IEA (5):
YHB1, YHB5, YHB4, CD36_17020, CD36_03600
